# WCTCNATGGY UNKNOWN

Organism: Homo sapiens
Source: Enrichr library Genome Browser PWMs
Set type: genes with a predicted binding motif of a transcription factor near the promoter
Resource: http://hgdownload.cse.ucsc.edu/goldenPath/hg18/database/

Genes (84):
- NABP2 (nucleic acid binding protein 2)
- BCS1L (BCS1 ubiquinol-cytochrome c reductase complex chaperone)
- TP53BP1 (tumor protein p53 binding protein 1)
- CNST (consortin, connexin sorting protein)
- FLJ45079
- RPL41 (ribosomal protein L41)
- PGS1 (phosphatidylglycerophosphate synthase 1)
- SLC27A1 (solute carrier family 27 member 1)
- SYT6 (synaptotagmin 6)
- SECISBP2L (SECIS binding protein 2 like)
- SMARCD1 (SWI/SNF related BAF chromatin remodeling complex subunit D1)
- PHTF1 (putative homeodomain transcription factor 1)
- ERF (ETS2 repressor factor)
- SHANK1 (SH3 and multiple ankyrin repeat domains 1)
- IER2 (immediate early response 2)
- FIRRM (FIGNL1 interacting regulator of recombination and mitosis)
- CIPC (CLOCK interacting pacemaker)
- FBXO15 (F-box protein 15)
- JMJD1C (jumonji domain containing 1C)
- TFB2M (transcription factor B2, mitochondrial)
- AKR7L (aldo-keto reductase family 7 like (gene/pseudogene))
- CCT7 (chaperonin containing TCP1 subunit 7)
- SKIL (SKI like proto-oncogene)
- DPH3 (diphthamide biosynthesis 3)
- CCDC121 (coiled-coil domain containing 121)
- PCSK1N (proprotein convertase subtilisin/kexin type 1 inhibitor)
- RRAGB (Ras related GTP binding B)
- CEP44 (centrosomal protein 44)
- WDR54 (WD repeat domain 54)
- PKP4 (plakophilin 4)
- GPS2 (G protein pathway suppressor 2)
- METRN (meteorin, glial cell differentiation regulator)
- ZC3H10 (zinc finger CCCH-type containing 10)
- HNRNPD (heterogeneous nuclear ribonucleoprotein D)
- LOC117584
- HIF1AN (hypoxia inducible factor 1 subunit alpha inhibitor)
- RAD1 (RAD1 checkpoint DNA exonuclease)
- POLR3GL (RNA polymerase III subunit GL)
- HSD3B7 (hydroxy-delta-5-steroid dehydrogenase, 3 beta- and steroid delta-isomerase 7)
- RNF216 (ring finger protein 216)
- SEM1 (SEM1 26S proteasome subunit)
- COX8A (cytochrome c oxidase subunit 8A)
- ERCC1 (ERCC excision repair 1, endonuclease non-catalytic subunit)
- BCL11B (BCL11 transcription factor B)
- TCF4 (transcription factor 4)
- EIF2S1 (eukaryotic translation initiation factor 2 subunit alpha)
- GPN1 (GPN-loop GTPase 1)
- SIX6 (SIX homeobox 6)
- TIMM21 (translocase of inner mitochondrial membrane 21)
- ATG101 (autophagy related 101)
- BRIX1 (biogenesis of ribosomes BRX1)
- ODF2 (outer dense fiber of sperm tails 2)
- ZNF287 (zinc finger protein 287)
- PAN2 (poly(A) specific ribonuclease subunit PAN2)
- ID1 (inhibitor of DNA binding 1)
- ARMC2 (armadillo repeat containing 2)
- ATP5MC1 (ATP synthase membrane subunit c locus 1)
- RIPOR1 (RHO family interacting cell polarization regulator 1)
- CFAP107 (cilia and flagella associated protein 107)
- FBXO8 (F-box protein 8)
- GALNT2 (polypeptide N-acetylgalactosaminyltransferase 2)
- CHPF2 (chondroitin polymerizing factor 2)
- SMIM29 (small integral membrane protein 29)
- FIS1 (fission, mitochondrial 1)
- LOC164153
- PRADC1 (protease associated domain containing 1)
- RPL10 (ribosomal protein L10)
- STX10 (syntaxin 10)
- COX7A2 (cytochrome c oxidase subunit 7A2)
- CHST14 (carbohydrate sulfotransferase 14)
- AMMECR1L (AMMECR1 like)
- CLASP1 (cytoplasmic linker associated protein 1)
- METTL18 (methyltransferase 18, RPL3 N3(tau)-histidine)
- YBX1 (Y-box binding protein 1)
- KCNJ16 (potassium inwardly rectifying channel subfamily J member 16)
- ATP6V1D (ATPase H+ transporting V1 subunit D)
- MRPS10 (mitochondrial ribosomal protein S10)
- RAI2 (retinoic acid induced 2)
- NLGN3 (neuroligin 3)
- SPAG8 (sperm associated antigen 8)
- CHERP (calcium homeostasis endoplasmic reticulum protein)
- LOC130940
- OXNAD1 (oxidoreductase NAD binding domain containing 1)
- JUN (Jun proto-oncogene, AP-1 transcription factor subunit)
